Organism: Homo sapiens
Source: Probes & Drugs

Targets (11):
- HDAC5 (histone deacetylase 5): biochemical pActivity 6.66
- HDAC10 (histone deacetylase 10): biochemical pActivity 6.66
- HDAC2 (histone deacetylase 2): biochemical pActivity 6.66
- HDAC7 (histone deacetylase 7): biochemical pActivity 6.66
- HDAC11 (histone deacetylase 11): biochemical pActivity 6.66
- HDAC6 (histone deacetylase 6): biochemical pActivity 6.66
- HDAC8 (histone deacetylase 8): biochemical pActivity 6.66
- HDAC3 (histone deacetylase 3): biochemical pActivity 6.66
- HDAC9 (histone deacetylase 9): biochemical pActivity 6.66
- HDAC4 (histone deacetylase 4): biochemical pActivity 6.66
- HDAC1 (histone deacetylase 1): biochemical pActivity 6.66

Compound: PD129275
